# abnormal pupil morphology

Organism: Mus musculus
Source: Mouse Genome Informatics, Mammalian Phenotype annotations of single-gene genotypes

any structural anomaly of the central circular aperture of the iris through which light rays enter the eye

Genes whose perturbation gives this phenotype (15):
- Acc (anterior capsular cataract): Acc/Acc<+> PMID:3209064
- Gja8 (gap junction protein, alpha 8): Gja8<dcm>/Gja8<dcm> PMID:15253273
- Pax6 (paired box 6): Pax6<tm1Gfs>/Pax6<tm1Gfs> PMID:11983873; Pax6<6Neu>/Pax6<+> PMID:11779807; Pax6<2Neu>/Pax6<+> PMID:11779807; 4 more
- Asc2 (anterior suture cataract 2): Asc2/Asc2<+> PMID:3209064
- Rab18 (RAB18, member RAS oncogene family): Rab18<Gt(EUCE0233a03)Hmgu>/Rab18<Gt(EUCE0233a03)Hmgu> PMID:24764192
- Pitx2 (paired-like homeodomain transcription factor 2): Pitx2<tm1Sac>/Pitx2<+> PMID:10498698; Pitx2<tm2Sac>/Pitx2<+> PMID:10498698
- Col18a1 (collagen, type XVIII, alpha 1): Col18a1<tm1Hms>/Col18a1<tm1Hms> PMID:12766032
- Apoca (anterior polar cataract): Apoca/Apoca<+> PMID:7035547
- Spns2 (SPNS lysolipid transporter 2, sphingosine-1-phosphate): Spns2<tm1a(KOMP)Wtsi>/Spns2<tm1a(KOMP)Wtsi> PMID:24652767
- Asc1 (anterior suture cataract 1): Asc1/Asc1<+> PMID:3209064
- Idc (iris dysplasia with cataract): Idc/Idc<+> PMID:7035547
- Egln3 (egl-9 family hypoxia-inducible factor 3): Egln3<tm1Pjr>/Egln3<tm1Pjr> PMID:18332118
- Chd7 (chromodomain helicase DNA binding protein 7): Chd7<tm2a(EUCOMM)Wtsi>/Chd7<+> PMID:36232804
- Slx4 (SLX4 structure-specific endonuclease subunit): Slx4<tm1a(EUCOMM)Wtsi>/Slx4<tm1a(EUCOMM)Wtsi> PMID:21240276
- Rpe65 (retinal pigment epithelium 65): Rpe65<tm1a(EUCOMM)Hmgu>/Rpe65<tm1a(EUCOMM)Hmgu>

Further genes annotated to more specific terms (83):
Abhd17b, Adamtsl4, Alkbh1, Apo, Aqp11, Bmp4, Bmpr1b, Cap2, Cat3, Cat4, Catsperz, Ccdc191, Cfh, Chrm3, Chrna3, Col4a1, Col4a3, Cryge, Cyb561, Diaph3, Dilp3, Dilp4, Dync1li1, Eccp, Efna5,
Elavl2, Emc8, Eps15l1, Fam163a, Fgf7, Flna, Foxc1, Foxe3, Frem2, Gja1, Gli3, Grm6, Hps6, Hsd17b4, Hsf4, Iac, Igsf9b, Jag1, Jmjd1c, Lgr4, Lmx1b, Lpcat1, Maf, Masp1, Med12l,
Mitf, Ncald, Nrg1, Ntrk1, Nxn, Pdc, Pedm83, Phox2b, Pitx3, Pkig, Plekha5, Podn, Ppfia3, Ppp2r5c, Ptpn18, Rnps1, Sdc4, Sema3e, Sh3pxd2b, Slc20a2, Slc44a1, Smoc1, Snip1, Sox2, Tcm,
Trpm1, Ttc39c, U2af1, Ubl7, Usp50, Vopp1, Wnt2b, Zfp329

Identifier: MP:0001317
Parent terms: is a abnormal iris morphology
Child terms with annotated genes: pupil opacity (1); irregularly shaped pupil (42); small pupil (8); mydriasis (33); anisocoria (2); abnormal placement of pupils (15); white pupil (1); acoria (4)
